Disease: autosomal dominant intellectual developmental disorder 22
Species: Rattus norvegicus
Database: Alliance of Genome Resources disease annotations
Description: An autosomal dominant intellectual developmental disorder that has material basis in an autosomal dominant mutation of the ZBTB18 gene on chromosome 1q44.
Identifier: DOID:0070052
Synonyms: autosomal dominant mental retardation 22; autosomal dominant non-syndromic intellectual disability 22; intellectual disability, autosomal dominant 22; MRD22
Parent terms: is a autosomal dominant intellectual developmental disorder; is a chromosomal deletion syndrome; is a Multiple Abnormalities
Evidence codes: IEA electronic annotation

Associated genes (1):
- Zbtb18 (zinc finger and BTB domain containing 18): implicated via orthology, IEA based on ZBTB18 (Hsa)
